Organism: Homo sapiens
Source: miEAA, NPInter mature

microRNAs (50):
hsa-miR-103a-2-5p, hsa-miR-106a-3p, hsa-miR-1184, hsa-miR-1248, hsa-miR-1301-3p, hsa-miR-146b-3p, hsa-miR-1537-3p, hsa-miR-15b-3p, hsa-miR-16-2-3p, hsa-miR-17-3p, hsa-miR-191-3p, hsa-miR-195-3p, hsa-miR-19a-3p, hsa-miR-19b-1-5p, hsa-miR-19b-2-5p, hsa-miR-2053, hsa-miR-20a-3p, hsa-miR-20b-3p, hsa-miR-2115-3p, hsa-miR-297, hsa-miR-302a-3p, hsa-miR-302b-3p, hsa-miR-302c-3p, hsa-miR-3074-3p, hsa-miR-3149,
hsa-miR-3200-3p, hsa-miR-329-3p, hsa-miR-330-3p, hsa-miR-338-3p, hsa-miR-339-3p, hsa-miR-362-3p, hsa-miR-374c-5p, hsa-miR-376c-3p, hsa-miR-4272, hsa-miR-4274, hsa-miR-4282, hsa-miR-4291, hsa-miR-4310, hsa-miR-450b-3p, hsa-miR-493-3p, hsa-miR-507, hsa-miR-509-3-5p, hsa-miR-509-3p, hsa-miR-526b-3p, hsa-miR-557, hsa-miR-586, hsa-miR-603, hsa-miR-624-3p, hsa-miR-649, hsa-miR-655-3p

microRNA set: KIAA1432
